Set: PMC7426400-Data Sheet 1.docx-11-ATF2 ATF2
Species: Homo sapiens
Database: Enrichr library Rummagene transcription factors
Study: PMC7426400
Set type: gene sets mined from supplementary tables of open-access papers
Resource: https://rummagene.com/

Genes (11):
FOSL1, IRF3, SREBF2, SIN3A, TBP, MYBL2, ZBTB7A, CREB1, ELF1, NR2F2, GATA2
